Organism: Xenopus tropicalis
Source: Alliance of Genome Resources disease annotations
Evidence codes: IEA electronic annotation

Associated genes (1):
- cox6a1 (cytochrome c oxidase subunit 6A1): implicated via orthology, IEA based on COX6A2 (Hsa)

Disease: mitochondrial complex IV deficiency nuclear type 18
A COX deficiency, benign infantile mitochondrial myopathy that has material basis in homozygous or compound heterozygous mutation in the COX6A2 gene on chromosome 16p11.2.
Identifier: DOID:0070503
Synonyms: COX6A2-related condition; MC4DN18
Parent terms: is a autosomal recessive disease; is a COX deficiency, benign infantile mitochondrial myopathy
